Organism: Canis lupus familiaris
Source: Gene Ontology annotations
Aspect: molecular function
Further genes annotated only to more specific terms: 4073
Evidence codes: EXP inferred from experiment; IBA biological aspect of ancestor; IEA electronic annotation

Genes annotated directly (3):
- LOC482194 (alpha-fetoprotein-like): enables, IBA; IEA
- CLNS1A (chloride nucleotide-sensitive channel 1A): enables, EXP PMID:15905169
- AFP (alpha fetoprotein): enables, IBA; IEA

Genes annotated directly: enables, IEA (29):
LCN6, LOC491264, LOC100688842, LCN8, OBP2B, CANF2, LOC102154510, LCN10, PTGDS, A0A8I3NCG9, LCN2, A0A8I3RWG0, LOC481674, GC, OSBP, METTL17, LOC119863881, ALB, LGB1, LCNL1, AFM, LOX, LCN9, LGB2, IBSP,
LCN15, DCAF15, YARS1, LCN12

GO term: small molecule binding
Binding to a small molecule, any low molecular weight, monomeric, non-encoded molecule.
Identifier: GO:0036094
Parent terms: is a binding
Child terms with annotated genes: acyl binding (2); selenium binding (2); oxygen binding (14); vitamin binding (102); ion binding (3898); organic acid binding (128); alcohol binding (66); hydroxyapatite binding (1); monosaccharide binding (51); quinone binding (14); quaternary ammonium group binding (31); metal cluster binding (53); carbon monoxide binding (2); nitric oxide binding (2); heterocyclic compound binding (1953)
